PMC9928866-Table1.DOCX-10-EN2 EN2
Homo sapiens, Enrichr library Rummagene transcription factors

Study: PMC9928866
Set type: gene sets mined from supplementary tables of open-access papers
Resource: https://rummagene.com/

Genes (14):
KLF12, SPIB, NR1H4, ETS1, PDX1, STAT1, YY1, BRCA1, ZNF354C, TEAD1, NKX3-1, ETS2, CREB1, MAFB
